Gene list: Melanoma SK-MEL-5 BTO:0002134 P001570
Species: Homo sapiens
Database: Enrichr library ProteomicsDB 2020
Set type: proteins with high abundance in a cell line or tissue by mass spectrometry
Resource: https://www.proteomicsdb.org/

Genes (414):
ABCD1, ABHD6, ACAD10, ACO2, ACOT1, ACOT2, ACSL1, ACSL3, ACTG1, ACY1, ADAT1, ADPGK, ADSL, AHDC1, AIFM1, AKT3, ALDH1A2, ALDH1B1, AMDHD2, ANK2, ANKFY1, ANXA5, AP5B1, APOD, ARHGAP39,
ARHGDIA, ARMCX3, ASAH1, ASPDH, ASPSCR1, ATP2A2, ATP5F1A, ATP5F1B, ATP6V1A, ATP6V1C1, ATP6V1E1, ATP6V1H, ATP7A, AUP1, BAP1, BARD1, BCL2L13, BCOR, BZW2, CA8, CABP7, CALR, CALU, CANX, CASZ1,
CBFA2T2, CBR1, CBR3, CCDC102A, CCDC33, CCDC88A, CCT4, CD63, CDK2, CEACAM1, CHD1L, CHN1, CKMT1B, CLCN7, CLMN, CMTM7, CNP, COASY, CORO1C, CPOX, CPVL, CRELD1, CS, CSPP1, CTHRC1,
CTSL, CTTN, CYB5R1, CYB5R2, CYP27A1, CYP4F22, DAB2, DARS2, DCLK1, DCUN1D4, DDOST, DLD, DNAJB11, DNAJC25, DPP7, DPY19L1, DSTYK, DYNC1H1, ECM1, EEA1, EEF2, EIF3B, EIF4A1, EIF4A3, ELP6,
EPB41L3, EPC1, EPS8, ERO1A, ERP29, ERP44, ESYT1, EVI5, FAAP100, FABP7, FAM50A, FAM91A1, FAR1, FASN, FASTKD2, FASTKD5, FBXO11, FCER1G, FDXR, FHIP2B, FMN1, FMNL2, FNTB, FYCO1, GALNT2,
GANAB, GAPDH, GAS2L1, GBA1, GDAP1, GGCX, GGH, GLA, GNA13, GNPDA1, GNPTAB, GNPTG, GOLGA1, GOLGA4, GOLT1B, GPAT3, GPAT4, GPD2, GPNMB, GRAMD4, GSR, GSTO1, GTF2IRD1, HADHA, HADHB,
HEXB, HIBADH, HPS5, HS1BP3, HSP90AA1, HSP90AB1, HSP90B1, HSPA4, HSPA8, HSPA9, HSPD1, HSPH1, HTRA2, IARS2, IDH1, IDH3A, IL18R1, IL1RAP, IL6ST, INPP5F, INPPL1, IPO7, IRAG1, ITGB8, ITPRIP,
KBTBD2, KDM1B, KDM6A, KHSRP, KIAA1191, KPNB1, KRT9, KYNU, L1CAM, LAMA1, LAMP1, LAMP2, LARP6, LATS1, LDHA, LDHB, LETMD1, LGALS3, LMAN2, LMTK2, LONP1, LRPAP1, LRPPRC, LUM, LXN,
LYST, LZTS1, M6PR, MAD2L1BP, MAN1B1, MAN2C1, MANSC1, MANSC4, MAST2, MCAM, MDH1, MDH2, MELTF, METTL9, MIMS2, MIPEP, MOB1A, MPDU1, MPP2, MPV17, MREG, MSH5, MTHFD1, MYO10, NAGLU,
NAMPT, NAP1L4, NARS1, NARS2, NCOA6, NCSTN, NDEL1, NDUFAF5, NEB, NEBL, NEDD4L, NEU1, NNT, NPLOC4, NQO1, NRP2, NT5DC3, OFD1, OPA1, OR1M1, OSBP, P4HB, PAIP1, PAM, PAPSS2,
PARP1, PCBP1, PCLO, PDE1C, PDGFRB, PDIA4, PDIA6, PEPD, PGK1, PHF12, PHF21A, PIGG, PIK3C2G, PIP4K2C, PIR, PISD, PLD1, PLOD3, PLXNA2, PNPT1, POFUT1, POLI, PON2, POR, PPFIA1,
PPM1F, PREP, PRKAR1A, PRKD1, PRKD3, PRKDC, PSPH, PTPN23, PTRH2, PYGM, QDPR, QPCT, RAB11A, RAB27A, RAB32, RAB38, RAB5B, RAB5C, RABGGTB, RER1, REST, RETSAT, RGL2, RIMOC1, RNF40,
RPN1, RPTOR, RYR1, SACM1L, SCARB1, SCCPDH, SCLY, SDCBP, SELENOI, SENP6, SEPTIN2, SEPTIN3, SEPTIN9, SETD2, SH3PXD2B, SHMT2, SIK2, SLC1A4, SLC23A2, SLC25A11, SLC25A13, SLC25A3, SLC25A4, SLC26A2, SLC27A3,
SLC35B2, SLC35B3, SLC44A1, SLC67A1, SMPD1, SMS, SND1, SNX1, SNX14, SNX4, SNX8, SNX9, SPR, SPRYD7, SPTBN1, SREBF2, SRPRB, SSR1, ST3GAL4, STARD13, STX16, STXBP1, SUMF2, SUPT6H, SURF4,
SYNGR1, TANC1, TARS1, TBC1D4, TBC1D7, TBC1D8B, TBX3, TDRD7, THEM4, TIMM50, TIMMDC1, TKT, TMED4, TMEM120A, TMEM14C, TMEM164, TMEM214, TNFAIP3, TNPO1, TNRC18, TNRC6C, TOMM40, TOMM70, TPCN1, TPP1,
TRERF1, TRIM4, TRMU, TRPT1, TRPV2, TTC31, TTYH3, TUBB2A, TUBB4A, TUFM, TWF1, TXNDC5, TXNRD1, UBA1, UBA2, UBE3C, UFSP2, UGCG, ULK1, UPP1, UQCRC1, UQCRC2, USP40, UTS2, VAT1,
VGF, VLDLR, VMP1, VPS35, VPS54, WARS1, WASL, XPNPEP3, XPO1, XPO5, XRCC5, XRCC6, ZBTB2, ZFYVE16
